Transcription factor: SRY (sex determining region Y)
Species: Homo sapiens
Database: TFLink, small- and large-scale evidence

Targets (6):
- ETV2 (ETS variant transcription factor 2)
- SOX9 (SRY-box transcription factor 9)
- TH (tyrosine hydroxylase)
- PROM1 (prominin 1)
- WDR5 (WD repeat domain 5)
- NFKBIB (NFKB inhibitor beta)
